Disease: clear cell adenocarcinoma
Species: Mus musculus
Database: Alliance of Genome Resources disease annotations
Description: An adenocarcinoma that derives from epithelial cells which have clear cytoplasm.
Identifier: DOID:4468
Synonyms: clear cell adenocarcinomas; malignant mesonephroma; mesonephric adenocarcinoma; mesonephroid clear cell carcinoma; water-clear cell adenocarcinoma; water-clear cell carcinoma
Parent terms: is a adenocarcinoma; is a Mesonephroma
Evidence codes: IEA electronic annotation

Associated genes (2):
- Cbx7 (chromobox 7): marker via orthology, IEA based on CBX7 (Hsa)
- Daxx (Fas death domain-associated protein): marker via orthology, IEA based on DAXX (Hsa)
